# reducing body myopathy 1B

Organism: Rattus norvegicus
Source: Rat Genome Database disease ontology annotations
Evidence codes: ISO sequence orthology

A myopathy that is characterized by by the presence of intracytoplasmic inclusion bodies strongly stained by menadione-linked alpha-glycerophosphate dehydrogenase in the absence of substrate, alpha-glycerophosphate, with late childhood or adult onset, and that has material basis in mutation in the FHL1 gene on chromosome Xq26.

Genes annotated directly (1):
- Fhl1 (four and a half LIM domains 1): ISO from CTD; ISO from OMIM; ISO from ClinVar PMID:16919903; 1 more

Identifier: DOID:0080687
Synonyms: RBMX1B; REDUCING BODY MYOPATHY, X-LINKED 1B, WITH LATE CHILDHOOD OR ADULT ONSET; reducing body myopathy, X-linked, childhood-onset
Parent terms: is a X-linked monogenic disease; is a Reducing Body Myopathies
